Therapeutic Target Database, successful target

Drugs by highest clinical status
Approved: Novolimus (inhibitor); Temsirolimus (inhibitor); Everolimus (inhibitor); Zotarolimus (modulator); Sirolimus (inhibitor); PF-04449913 (inhibitor)
Phase 3: Ridaforolimus (inhibitor)
Phase 2: INK128 (inhibitor); OSI-027 (inhibitor); ABI-009 (inhibitor); Salirasib (modulator); SAR245409 (inhibitor); SF1126 (inhibitor); PF-05212384 (modulator); LY3023414 (modulator); PF-04691502 (modulator); GDC-0980/RG7422 (modulator); BEZ235 (modulator); MM-141 (inhibitor); PQR309 (inhibitor); AZD2014 (inhibitor)
Phase 1/2: CC-223 (modulator); BGT226 (modulator); ME-344 (inhibitor)
Phase 1: BI 860585 (inhibitor); LAM-001 (inhibitor); DS-3078 (modulator); GDC-0349 (inhibitor); CERC 006; DS-7423 (modulator); PWT-33597 (modulator); VS-5584 (modulator)
Patented: PMID25726713-Compound-49 (inhibitor); PMID25726713-Compound-51 (inhibitor); PMID25726713-Compound-48 (inhibitor); PMID25726713-Compound-47 (inhibitor); PMID25726713-Compound-50 (inhibitor)
Discontinued in Phase 1/2: AZD8055 (inhibitor)
Discontinued in Phase 1: TAFA-93 (inhibitor)
Terminated: SCR-44001 (inhibitor)
Investigative: (4-(6-morpholino-9H-purin-2-yl)phenyl)methanol (inhibitor); Rapamycin complexed with immunophilin FKBP12 (inhibitor); C-16-(S)-3-methylindolerapamycin (inhibitor); PF-05094037 (inhibitor); SX-MTR1 (modulator); 2-(6-morpholino-9H-purin-2-yl)phenol (inhibitor); P-2281 (inhibitor); X-387 (inhibitor); 4-(6-morpholino-9H-purin-2-yl)phenol (inhibitor); EM-101 (inhibitor); EC-0845 (modulator); 4-(2-(thiophen-2-yl)-9H-purin-6-yl)morpholine (inhibitor); SB-2280 (inhibitor); 4-(2-(thiophen-3-yl)-9H-purin-6-yl)morpholine (inhibitor); torin 1 (inhibitor); EC-0565 (inhibitor); OXA-01 (inhibitor); AR-mTOR-26 (inhibitor); 2-chloro-N-(6-cyanopyridin-3-yl)propanamide (inhibitor); 3-(6-morpholino-9H-purin-2-yl)phenol (inhibitor); AP-21967 (inhibitor); 4-(2-(1H-indol-6-yl)-9H-purin-6-yl)morpholine (inhibitor); Torin2; HM-5016699 (inhibitor); PF-03772304 (inhibitor); PP-242 (inhibitor); CU-906 (inhibitor); P-6915 (inhibitor); 2-Morpholin-4-yl-pyrimido[2,1-a]isoquinolin-4-one (inhibitor); 2-(2-Methyl-morpholin-4-yl)-benzo[h]chromen-4-one (inhibitor); Ethyl 1-[(1H-benzimidazol-2(3H)one-5-yl)sulfonyl]-1H-pyrrole-2-carboxylate (inhibitor); PP121 (inhibitor)

Function: MTOR directly or indirectly regulates the phosphorylation of at least 800 proteins. Functions as part of 2 structurally and functionally distinct signaling complexes mTORC1 and mTORC2 (mTOR complex 1 and 2). Activated mTORC1 up-regulates protein synthesis by phosphorylating key regulators of mRNA translation and ribosome synthesis. This includes phosphorylation of EIF4EBP1 and release of its inhibition toward the elongation initiation factor 4E (eiF4E). Moreover, phosphorylates and activates RPS6KB1 and RPS6KB2 that promote protein synthesis by modulating the activity of their downstream targets including ribosomal protein S6, eukaryotic translation initiation factor EIF4B, and the inhibitor of translation initiation PDCD4. Stimulates the pyrimidine biosynthesis pathway, both by acute regulation through RPS6KB1-mediated phosphorylation of the biosynthetic enzyme CAD, and delayed regulation, through transcriptional enhancement of the pentose phosphate pathway which produces 5-phosphoribosyl-1-pyrophosphate (PRPP), an allosteric activator of CAD at a later step in synthesis, this function is dependent on the mTORC1 complex. Regulates ribosome synthesis by activating RNA polymerase III-dependent transcription through phosphorylation and inhibition of MAF1 an RNA polymerase III-repressor. In parallel to protein synthesis, also regulates lipid synthesis through SREBF1/SREBP1 and LPIN1. To maintain energy homeostasis mTORC1 may also regulate mitochondrial biogenesis through regulation of PPARGC1A. mTORC1 also negatively regulates autophagy through phosphorylation of ULK1. Under nutrient sufficiency, phosphorylates ULK1 at 'Ser-758', disrupting the interaction with AMPK and preventing activation of ULK1. Also prevents autophagy through phosphorylation of the autophagy inhibitor DAP. Also prevents autophagy by phosphorylating RUBCNL/Pacer under nutrient-rich conditions. mTORC1 exerts a feedback control on upstream growth factor signaling that includes phosphorylation and activation of GRB10 a INSR-dependent signaling suppressor. Among other potential targets mTORC1 may phosphorylate CLIP1 and regulate microtubules. As part of the mTORC2 complex MTOR may regulate other cellular processes including survival and organization of the cytoskeleton. Plays a critical role in the phosphorylation at 'Ser-473' of AKT1, a pro-survival effector of phosphoinositide 3-kinase, facilitating its activation by PDK1. mTORC2 may regulate the actin cytoskeleton, through phosphorylation of PRKCA, PXN and activation of the Rho-type guanine nucleotide exchange factors RHOA and RAC1A or RAC1B. mTORC2 also regulates the phosphorylation of SGK1 at 'Ser-422'. Regulates osteoclastogenesis by adjusting the expression of CEBPB isoforms. Plays an important regulatory role in the circadian clock function; regulates period length and rhythm amplitude of the suprachiasmatic nucleus (SCN) and liver clocks. Serine/threonine protein kinase which is a central regulator of cellular metabolism, growth and survival in response to hormones, growth factors, nutrients, energy and stress signals.
EC number: EC 2.7.11.1
Class: Kinase
Synonyms: Target of rapamycin; TOR kinase; Rapamycin target protein 1; Rapamycin target protein; Rapamycin and FKBP12 target 1; RAPT1; RAFT1; Mechanistic target of rapamycin; Mammalian target of rapamycin; FRAP2; FRAP1; FRAP; FKBP12-rapamycin complex-associated protein; FKBP-rapamycin associated protein; FK506-binding protein 12-rapamycin complex-associated protein 1
Gene: MTOR
Target: Serine/threonine-protein kinase mTOR (mTOR)
